Organism: Homo sapiens
Source: Enrichr library PheWeb 2019
Set type: genes mapped to variants associated with a trait
Resource: http://pheweb.sph.umich.edu/

Genes (26):
- GOLM2 (golgi membrane protein 2)
- CUX1 (cut like homeobox 1)
- ELOVL6 (ELOVL fatty acid elongase 6)
- CLVS1 (clavesin 1)
- SEPTIN6 (septin 6)
- ANKRD13C (ankyrin repeat domain 13C)
- CA10 (carbonic anhydrase 10 (inactive))
- LINC01549 (long independently transcribed non-coding RNA 1549)
- NKAIN3 (sodium/potassium transporting ATPase interacting 3)
- ST6GALNAC3 (ST6 N-acetylgalactosaminide alpha-2,6-sialyltransferase 3)
- DDHD1 (DDHD domain containing 1)
- LRIG2 (leucine rich repeats and immunoglobulin like domains 2)
- VSNL1 (visinin like 1)
- PAH (phenylalanine hydroxylase)
- CDH19 (cadherin 19)
- ELK4 (ETS transcription factor ELK4)
- EPHA4 (EPH receptor A4)
- YTHDF3 (YTH N6-methyladenosine RNA binding protein F3)
- SDK1 (sidekick cell adhesion molecule 1)
- NOX4 (NADPH oxidase 4)
- MACC1 (MET transcriptional regulator MACC1)
- LMO4 (LIM domain only 4)
- ADAMTS12 (ADAM metallopeptidase with thrombospondin type 1 motif 12)
- SMC6 (structural maintenance of chromosomes 6)
- CLMN (calmin)
- DICER1 (dicer 1, ribonuclease III)

Gene list: Sleep apnea
